Organism: Homo sapiens
Source: Harmonizome dataset NURSA Protein Complexes
Set type: protein complex
Association: protein-protein complex associations by identification of protein in complex recovered using IP-MS
Measurement: protein complex by immuno-precipitation followed by mass spectrometry

Genes (68):
- ACTG2 (actin gamma 2, smooth muscle)
- APLP2 (amyloid beta precursor like protein 2)
- BAIAP2L2 (BAR/IMD domain containing adaptor protein 2 like 2)
- BPTF (bromodomain PHD finger transcription factor)
- CAST (calpastatin)
- CCT2 (chaperonin containing TCP1 subunit 2)
- CPSF6 (cleavage and polyadenylation specific factor 6)
- CRBN (cereblon)
- DDX17 (DEAD-box helicase 17)
- DDX21 (DExD-box helicase 21)
- DDX3Y (DEAD-box helicase 3 Y-linked)
- EEF1A1 (eukaryotic translation elongation factor 1 alpha 1)
- FLNA (filamin A)
- HNRNPM (heterogeneous nuclear ribonucleoprotein M)
- HNRNPU (heterogeneous nuclear ribonucleoprotein U)
- HSP90AA1 (heat shock protein 90 alpha family class A member 1)
- HSP90AB1 (heat shock protein 90 alpha family class B member 1)
- HSPA1B (heat shock protein family A (Hsp70) member 1B)
- HSPA5 (heat shock protein family A (Hsp70) member 5)
- HSPA6 (heat shock protein family A (Hsp70) member 6)
- HSPA8 (heat shock protein family A (Hsp70) member 8)
- HSPB1 (heat shock protein family B (small) member 1)
- IGFBP3 (insulin like growth factor binding protein 3)
- LMNA (lamin A/C)
- LYZ (lysozyme)
- MAD1L1 (mitotic arrest deficient 1 like 1)
- MDC1 (mediator of DNA damage checkpoint 1)
- MKI67 (marker of proliferation Ki-67)
- NAT10 (N-acetyltransferase 10)
- NUCLEOLIN (nucleolin multifunctional protein)
- NUDT5 (nudix hydrolase 5)
- NUMA1 (nuclear mitotic apparatus protein 1)
- PARP1 (poly(ADP-ribose) polymerase 1)
- PCBP1 (poly(rC) binding protein 1)
- PCBP2 (poly(rC) binding protein 2)
- PCDH18 (protocadherin 18)
- POLR1A (RNA polymerase I subunit A)
- PPAT (phosphoribosyl pyrophosphate amidotransferase)
- PRDM10 (PR/SET domain 10)
- PRPF19 (pre-mRNA processing factor 19)
- RBBP7 (RB binding protein 7, chromatin remodeling factor)
- RBM39 (RNA binding motif protein 39)
- RFC1 (replication factor C subunit 1)
- RFC5 (replication factor C subunit 5)
- RIF1 (replication timing regulatory factor 1)
- RUVBL1 (RuvB like AAA ATPase 1)
- SAFB (scaffold attachment factor B)
- SMARCA5 (SNF2 related chromatin remodeling ATPase 5)
- SMARCC2 (SWI/SNF related BAF chromatin remodeling complex subunit C2)
- SMARCD1 (SWI/SNF related BAF chromatin remodeling complex subunit D1)
- SPIN4 (spindlin family member 4)
- TLE3 (TLE family member 3, transcriptional corepressor)
- TOP2A (DNA topoisomerase II alpha)
- TOP2B (DNA topoisomerase II beta)
- TRIM26 (tripartite motif containing 26)
- TUBA1C (tubulin alpha 1c)
- TUBA3E (tubulin alpha 3e)
- TUBB (tubulin beta class I)
- TUBB2A (tubulin beta 2A class IIa)
- TUBB4B (tubulin beta 4B class IVb)
- TUBB6 (tubulin beta 6 class V)
- U2AF1 (U2 small nuclear RNA auxiliary factor 1)
- UBQLN4 (ubiquilin 4)
- USP46 (ubiquitin specific peptidase 46)
- WDR20 (WD repeat domain 20)
- WDR48 (WD repeat domain 48)
- ZFC3H1 (zinc finger C3H1-type containing)
- ZNF416 (zinc finger protein 416)

Set: BL6028 (WDR20)
